GO term: phosphoenolpyruvate transmembrane transporter activity
Species: Macaca mulatta
Database: Gene Ontology annotations
Description: Enables the transfer of a phosphoenolpyruvate from one side of a membrane to the other.
Identifier: GO:0089721
Parent terms: is a monocarboxylic acid transmembrane transporter activity; is a organophosphate ester transmembrane transporter activity
Aspect: molecular function
Evidence codes: IEA electronic annotation

Genes annotated directly (1):
- SLC25A35 (solute carrier family 25 member 35): enables, IEA
